# SP8 (Sp8 transcription factor)

Organism: Homo sapiens
Source: ChEA3 tissue library, brain
Content: genes co-expressed with the factor in samples of this tissue

Co-expressed genes (300):
DLX1, KLHDC8A, DLX2, TCF12, SALL3, FABP7, ETV1, SOX4, SALL1, SCGN, CDCA7L, MAP3K1, NOTCH1, GABRQ, PTPRZ1, SOX9, TNC, ABCA1, HAT1, COL22A1, ANGPTL1, HIP1, MIR9-1HG, SLC35F1, TIA1,
BEST3, SNRPGP10, MOXD1, CDCA7, COL9A3, TRIB2, ELOVL2, SMOC1, NCAN, EYA4, PROX1, EXTL3, DLX5, IGDCC4, DBI, SEMA5A, SEPTIN11, TMPO, GPD1, ITGB8, ADAM9, FZD8, RRM1, MKI67, SRGAP2C,
CRB1, CHD7, RFTN2, STIM2, CACNG5, LIPG, NONO, SEPTIN2, DLX6, GAD1, XRCC5, C3orf70, ADAMTS3, CNGA3, EIF4EBP2, GLCCI1, WSCD1, VCAM1, HMGCS1, PFN2, SDCBP, PRKDC, CCND2, CBX5, HLA-U,
RPS4Y1, KRTAP21-4P, PARP14, PDGFRA, SYNE2, TCF4, ARHGAP19, ROBO1, F2R, CDK6, LRIG1, HOPX, SRGAP2B, SP4, MAML2, MYO10, RNF180, NEMP1, ANKRD10, PLEKHH2, ZEB1, SP9, CHST3, LDLRAD3, SOX6,
SNTG1, PDZRN3, WEE1, C6orf62, RO60, FZD3, MYO5B, PAICS, LEMD1, IFI44L, TEAD1, SFRP1, ROBO2, AASS, SLC10A4, NPY, TLE1, CA14, NUSAP1, SLC1A3, KIR2DP1, MAD2L1, NES, ARID1A, ITGA7,
MBTD1, OR51A4, GJC1, SMC4, HMGN2, SH3PXD2B, FOXG1, ECT2, TP53INP1, MRC2, ADAMTS16, PTPRG, RAX, SEMA6D, IL17RD, IDH1, FOXM1, CEMIP2, PRKD3, FANCI, CCNE2, DTX3L, HNRNPA1, CAPN5, TLK1,
SOX2, BRIP1, ARHGEF6, HMGB1, BCHE, DCHS1, SOX21, KIAA1958, KDM5B, ILF2, CDK1, SNCAIP, NUP107, DDX5, KDM3B, SPATA6, LRRC3B, NOTCH2, TXLNGY, CKAP2, RFX3, MOB3B, INPPL1, NHSL1, DLG5,
CHD1, ARX, GAB1, MAGI1, LBR, PSPHP1, EPCIP, ATAD2, NEK6, TGIF1, FAM111A, PTN, SLC16A1, MPPED2, NBPF14, ZNF217, RBM12, ZNF436, CHP1, FAT1, TRIM24, BRCA2, SRP9, H2AZ1, PSRC1,
IPO9, GNAI3, ZGRF1, HAUS6, LRRN1, HMGB2, RACGAP1, FZD5, BUB1, CCDC14, DDX3X, TOP2A, MPHOSPH9, NDC80, PPP1CB, BARD1, ANP32E, DDR1, RBMX, HDGFP1, LIMA1, NUP43, IPO5, ZFHX4, SKIDA1,
THOC2, SUPT16H, CTNND1, HNRNPR, FAM171B, TMEM123, CSNK1A1, NASP, NBPF10, PBK, HS3ST3B1, UBTFL1, TOX3, ARHGAP31, WDHD1, SEMA5B, TEAD2, BROX, HFM1, BZW1, HNRNPA2B1, ZNF43, NAV1, NUF2, KLF18,
ASPM, ATP5MGP4, RCC2, ALK, CACNB2, RP11-234B24.6, CKAP5, DCLK2, DDX3Y, ADH5, SMC3, ZNF813, POU3F3, FANCD2, CREB1, C18orf54, IRS4, REST, PHF6, GSX2, ESCO2, ANKFN1, USP17L9P, SETD5, SRSF3,
GAREM2, MSMO1, TFPI, RBPJ, MTSS1, RAD51AP1, HELLS, NOTCH3, NCAPG, QSER1, RBL1, RAP2B, MMS22L, PNRC2, SINHCAF, MIMS2, SMARCC1, COLGALT2, KIF11, SERINC5, HEATR5A, PARP9, ADGRA3, PTTG1, PAXBP1
